Set: MP_LIVER_ABSCESS
Species: Mus musculus
Database: MSigDB 2026.2.Mm, Mammalian Phenotype Ontology
Description: collection of purulent exudate within the liver as a result of infection by bacteria, protozoa, or other agents
Exact source: MP:0003332

Members (5):
- Ank1 (ankyrin 1, erythroid)
- Cyrib (CYFIP related Rac1 interactor B)
- Ifngr1 (interferon gamma receptor 1)
- Ncf1 (neutrophil cytosolic factor 1)
- Trpm2 (transient receptor potential cation channel, subfamily M, member 2)
